# cervical mucinous adenocarcinoma

Organism: Rattus norvegicus
Source: Rat Genome Database disease ontology annotations
Evidence codes: ISO sequence orthology

A cervical adenocarcinoma that derives from mucin producing epithelial cells.

Genes annotated directly (1):
- Stk11 (serine/threonine kinase 11): disease progression, ISO PMID:12533684

Identifier: DOID:3701
Parent terms: is a mucinous adenocarcinoma; is a cervical adenocarcinoma
